# Klf10 (Kruppel-like transcription factor 10)

Organism: Mus musculus
Source: TFLink, small- and large-scale evidence

Targets (3):
Smad2, Bmal1, Mycn
